Organism: Homo sapiens
Source: Enrichr library DisGeNET
Set type: genes associated with a disease
Resource: https://www.disgenet.org

Genes (11):
GSTM3, IDH1, GSTT1, PID1, NAT2, CYP2E1, GSTP1, CD24, NQO1, GSTM1, DNER

Set: Adult Brain Neoplasm
